Organism: Caenorhabditis elegans
Source: WormBase anatomy annotations

Genes expressed here (4):
- egl-18 (Putative transcription factor egl-18): WBPaper00004833
- elt-6 (Transcription factor elt-6): WBPaper00004833
- hcp-3 (Histone H3-like centromeric protein hcp-3): enriched, WBPaper00061340 | uncertain, WBPaper00005281
- ten-1 (EGF-like domain-containing protein;Teneurin-1;Tox-GHH domain-containing protein): WBPaper00025239

Genes expressed here: enriched, WBPaper00061340 (299):
acs-4, adah-1, ahr-1, air-1, air-2, apb-3, asp-4, attf-2, attf-4, B0019.2, bath-38, baz-2, ben-1, bmk-1, brd-1, C07B5.6, C09G4.4, C30A5.10, C38H2.2, C39E9.12, C46C11.4, C49F5.6, C50F4.6, cank-26, ccb-2,
ccep-135, cct-1, cct-7, cct-8, cdk-1, cdk-8, cdl-1, cdt-1, cec-5, cec-7, cec-8, ced-8, ceh-44, chaf-1, citk-2, cog-1, col-143, cpf-1, csn-4, ctbp-1, ctf-8, ctsa-1.1, cya-1, cyb-1, cylc-2,
cyn-15, cysl-1, ddr-2, dgn-1, dhhc-3, div-1, dlc-5, dnj-28, dpy-26, E01G4.5, ebp-2, edc-3, efl-3, egl-1, egl-5, ekl-5, emb-27, ent-5, enu-3.1, erh-2, F07C6.4, F10G7.5, F11C7.6, F14F7.5, F15A4.2,
F21D12.2, F21D12.3, F23B12.4, F26F4.8, F30F8.5, F31D5.1, F31E3.2, F32E10.5, F33A8.7, F35B3.7, F39B2.3, F40F4.7, F40G9.15, F41C3.7, F44E2.10, F45E12.6, F45E4.6, F48E3.6, F52B10.3, F52B5.7, F52G3.1, F53C11.5, F53F4.4, F53G12.9, F54B11.5,
F54D5.5, F54E7.9, F55B12.2, F57G12.1, F58E2.5, F59F5.5, fbxa-137, fbxa-210, fbxa-211, fbxb-44, fhod-1, frm-4, fzy-1, gcy-34, H03G16.5, hcp-4, hil-2, hil-3, hil-7, him-1, him-10, hinf-1, his-24, his-32, his-41,
his-60, his-72, his-73, hmg-1.1, hmg-11, hosl-1, hphd-1, hsf-1, htz-1, icp-1, ipla-3, irk-1, irld-1, K01A11.1, K01F9.2, K03H1.7, K04C1.3, K09C8.2, kbp-1, kbp-2, kbp-4, klp-19, knl-2, knl-3, kola-3,
lem-3, lin-46, lin-5, M01B12.4, M01H9.4, M03A1.8, M03B6.4, mab-20, magu-3, maph-1.1, mcm-4, mdf-2, mdt-8, mec-12, mec-14, mec-15, mec-3, mec-6, mec-7, meic-1, mina-1, mis-12, mix-1, mom-2, mps-2,
mrps-14, msra-1, nasp-2, ndc-80, nhr-59, nhr-91, nmtn-1, nmy-2, noca-1, npp-16, npr-10, npr-26, nse-4, nssp-41, orc-3, pezo-1, pfn-1, pif-1, plk-1, plp-1, plr-1, pold-2, pptr-2, pri-1, ptrn-1,
R02D5.1, R02F2.1, R03G5.6, R04B3.2, R11G1.2, ral-1, rba-1, rfc-3, rhgf-2, rig-3, riok-1, rmh-2, rnr-1, rsa-1, rsa-2, sas-7, sax-1, sdz-10, sgo-1, smc-3, smc-4, smrn-1, snfc-5, snr-3, soem-1,
srlf-24, sti-1, sws-1, swsn-2.2, swsn-9, sys-1, T04F8.9, T05A7.1, T05A7.3, T05B11.7, T08G2.2, T22C8.3, T23G5.3, T23H2.3, T26A5.6, T28B8.1, T28D9.1, tba-1, tbc-19, tbca-1, tmed-13, top-2, tost-1, tpxl-1, tsp-20,
tspo-1, ttc-5, ubc-17, ugt-43, unc-129, unc-61, unc-86, unc-96, vab-1, W01D2.3, W03G11.4, W04A8.1, W04A8.4, W08A12.3, wdr-37, wee-1.3, Y105C5A.1268, Y105E8A.28, Y17G9B.2, Y34D9A.8, Y37E11AL.3, Y37E3.30, Y37H2A.1, Y38F1A.4, Y39G10AR.9,
Y44A6C.2, Y44E3A.1, Y45G5AM.7, Y47G6A.31, Y50E8A.5, Y51H4A.1, Y53H1A.7, Y54E10BL.3, Y54G11A.1, Y54G9A.5, Y57G11C.36, Y64G10A.7, Y66D12A.1, Y67H2A.10, Y69A2AR.28, Y70C5A.3, Y75B8A.18, zag-1, ZC21.10, ZK666.14, ZK783.7, ZK930.2, ZK930.6, zmp-5

Structure: ABplapapppp
embryonic cell
Identifier: WBbt:0006209
Parent terms: is a embryonic cell
